TEDISAMIL
Homo sapiens, Probes & Drugs

Targets (50):
- KCNA1 (potassium voltage-gated channel subfamily A member 1): blocker; drug target
- KCNA10 (potassium voltage-gated channel subfamily A member 10): blocker; drug target
- KCNA2 (potassium voltage-gated channel subfamily A member 2): blocker; drug target
- KCNA3 (potassium voltage-gated channel subfamily A member 3): blocker; drug target
- KCNA4 (potassium voltage-gated channel subfamily A member 4): blocker; drug target
- KCNA5 (potassium voltage-gated channel subfamily A member 5): blocker; drug target
- KCNA6 (potassium voltage-gated channel subfamily A member 6): blocker; drug target
- KCNA7 (potassium voltage-gated channel subfamily A member 7): blocker; biochemical pActivity 4.7
- KCNB1 (potassium voltage-gated channel subfamily B member 1): blocker; drug target
- KCNB2 (potassium voltage-gated channel subfamily B member 2): blocker; drug target
- KCNC1 (potassium voltage-gated channel subfamily C member 1): blocker; drug target
- KCNC2 (potassium voltage-gated channel subfamily C member 2): blocker; drug target
- KCNC3 (potassium voltage-gated channel subfamily C member 3): blocker; drug target
- KCNC4 (potassium voltage-gated channel subfamily C member 4): blocker; drug target
- KCND1 (potassium voltage-gated channel subfamily D member 1): blocker; drug target
- KCND2 (potassium voltage-gated channel subfamily D member 2): blocker; drug target
- KCND3 (potassium voltage-gated channel subfamily D member 3): blocker; drug target
- KCNF1 (potassium voltage-gated channel modifier subfamily F member 1): blocker; drug target
- KCNG1 (potassium voltage-gated channel modifier subfamily G member 1): blocker; drug target
- KCNG2 (potassium voltage-gated channel modifier subfamily G member 2): blocker; drug target
- KCNG3 (potassium voltage-gated channel modifier subfamily G member 3): blocker; drug target
- KCNG4 (potassium voltage-gated channel modifier subfamily G member 4): blocker; drug target
- KCNH1 (potassium voltage-gated channel subfamily H member 1): blocker; drug target
- KCNH2 (potassium voltage-gated channel subfamily H member 2): biochemical pActivity 5.6
- KCNH3 (potassium voltage-gated channel subfamily H member 3): blocker; drug target
- KCNH4 (potassium voltage-gated channel subfamily H member 4): blocker; drug target
- KCNH5 (potassium voltage-gated channel subfamily H member 5): blocker; drug target
- KCNH6 (potassium voltage-gated channel subfamily H member 6): blocker; drug target
- KCNH7 (potassium voltage-gated channel subfamily H member 7): blocker; drug target
- KCNH8 (potassium voltage-gated channel subfamily H member 8): blocker; drug target
- KCNQ1 (potassium voltage-gated channel subfamily Q member 1): blocker; drug target
- KCNQ2 (potassium voltage-gated channel subfamily Q member 2): blocker; drug target
- KCNQ3 (potassium voltage-gated channel subfamily Q member 3): blocker; drug target
- KCNQ4 (potassium voltage-gated channel subfamily Q member 4): blocker; drug target
- KCNQ5 (potassium voltage-gated channel subfamily Q member 5): blocker; drug target
- KCNS1 (potassium voltage-gated channel modifier subfamily S member 1): blocker; drug target
- KCNS2 (potassium voltage-gated channel modifier subfamily S member 2): blocker; drug target
- KCNS3 (potassium voltage-gated channel modifier subfamily S member 3): blocker; drug target
- KCNV1 (potassium voltage-gated channel modifier subfamily V member 1): blocker; drug target
- KCNV2 (potassium voltage-gated channel modifier subfamily V member 2): blocker; drug target
- SCN10A (sodium voltage-gated channel alpha subunit 10): biochemical pActivity 4.7
- SCN11A (sodium voltage-gated channel alpha subunit 11): biochemical pActivity 4.7
- SCN1A (sodium voltage-gated channel alpha subunit 1): biochemical pActivity 4.7
- SCN2A (sodium voltage-gated channel alpha subunit 2): biochemical pActivity 4.7
- SCN3A (sodium voltage-gated channel alpha subunit 3): biochemical pActivity 4.7
- SCN4A (sodium voltage-gated channel alpha subunit 4): biochemical pActivity 4.7
- SCN5A (sodium voltage-gated channel alpha subunit 5): biochemical pActivity 4.7
- SCN7A (sodium voltage-gated channel alpha subunit 7): biochemical pActivity 4.7
- SCN8A (sodium voltage-gated channel alpha subunit 8): biochemical pActivity 4.7
- SCN9A (sodium voltage-gated channel alpha subunit 9): biochemical pActivity 4.7
